Organism: Homo sapiens
Source: Orphanet rare diseases and associated genes

Associated genes (1):
- FGF16 (fibroblast growth factor 16): disease-causing germline mutation(s), PMID:23709756

Disease: Syndactyly type 8
A rare non-syndromic syndactyly characterized by unilateral or bilateral fusion of the 4th and 5th metacarpals with no other associated abnormalities. Patients present shortened 4th and 5th metacarpals with excessive separation between their distal ends, resulting in marked ulnar deviation of the little finger and an inability to bring the 5th finger in parallel with the other fingers.
Identifier: ORPHA:2498
Parent terms: is a Non-syndromic syndactyly
